Relations of Homo sapiens VN1R1 in curated interaction databases, through Pathway Commons

VN1R1 interacts with DAPK1 (IntAct/BioGRID) [PMID 29513927]; HNF4A (BIND) [PMID 14988562]; LRRK2 (IntAct/BioGRID) [PMID 29513927]; MFHAS1 (IntAct/BioGRID) [PMID 29513927].